Relations of Homo sapiens GPM6A in curated interaction databases, through Pathway Commons

GPM6A interacts with ABAT (BioGRID) [PMID 33961781]; ADGRG5 (IntAct/BioGRID) [PMID 28514442, 33961781]; AGPAT3 (BioGRID) [PMID 26186194]; AMPH (BioGRID) [PMID 33961781]; ANK2 (BioGRID) [PMID 33961781]; AP3B2 (BioGRID) [PMID 33961781]; APBB1 (IntAct) [PMID 24284412]; ARMC1 (IntAct/BioGRID) [PMID 26186194, 28514442, 33961781]; ART4 (BioGRID) [PMID 33961781]; ATP2B2 (BioGRID) [PMID 33961781]; ATP2B3 (BioGRID) [PMID 33961781]; ATP4A (BioGRID) [PMID 33961781]; ATP6V1C1 (BioGRID) [PMID 33961781]; BIN1 (BioGRID) [PMID 33961781]; CACNA2D1 (BioGRID) [PMID 33961781]; CADPS (BioGRID) [PMID 33961781]; CALB2 (BioGRID) [PMID 33961781]; CAMK2A (BioGRID) [PMID 33961781]; CAMK2B (BioGRID) [PMID 33961781]; CAMKV (BioGRID) [PMID 33961781]; CCDC126 (IntAct/BioGRID) [PMID 26186194, 28514442, 33961781]; CDH13 (BioGRID) [PMID 33961781]; CNTN1 (BioGRID) [PMID 33961781]; COMTD1 (BioGRID) [PMID 33961781]; CORO1A (BioGRID) [PMID 33961781].
GPM6A interacts with CPE (BioGRID) [PMID 33961781]; CRMP1 (BioGRID) [PMID 33961781]; CYRIA (BioGRID) [PMID 33961781]; CYRIB (BioGRID) [PMID 33961781]; DCLK1 (BioGRID) [PMID 33961781]; DCX (BioGRID) [PMID 33961781]; DERL2 (BioGRID) [PMID 33961781]; DGUOK (BioGRID) [PMID 33961781]; DNAAF2 (IntAct/BioGRID) [PMID 26186194, 28514442, 33961781]; DNM1 (BioGRID) [PMID 33961781]; DNM1L (BioGRID) [PMID 33961781]; DNM3 (BioGRID) [PMID 33961781]; DPP6 (BioGRID) [PMID 33961781]; DPYSL2 (BioGRID) [PMID 33961781]; DPYSL3 (BioGRID) [PMID 33961781]; DPYSL4 (BioGRID) [PMID 33961781]; DPYSL5 (BioGRID) [PMID 33961781]; DUOXA2 (BioGRID) [PMID 33961781]; EDA (IntAct/BioGRID) [PMID 26186194, 28514442, 33961781]; EDIL3 (BioGRID) [PMID 33961781]; EEF1A2 (BioGRID) [PMID 33961781]; ELAVL3 (BioGRID) [PMID 33961781]; ENTREP3 (BioGRID) [PMID 26186194]; EPB41L1 (BioGRID) [PMID 33961781]; ERMP1 (IntAct/BioGRID) [PMID 26186194, 28514442, 33961781].
GPM6A interacts with FITM2 (IntAct/BioGRID) [PMID 26186194, 28514442, 33961781]; FKRP (IntAct/BioGRID) [PMID 28514442]; GNAO1 (BioGRID) [PMID 33961781]; GNAQ (BioGRID) [PMID 33961781]; GNAZ (BioGRID) [PMID 33961781]; GP1BB (IntAct/BioGRID) [PMID 26186194, 28514442]; GRIA2 (BioGRID) [PMID 33961781]; H2BC13 (BioGRID) [PMID 33961781]; HAX1 (IntAct/BioGRID) [PMID 26186194, 28514442, 33961781]; HMGCS1 (BioGRID) [PMID 33961781]; HPCA (BioGRID) [PMID 33961781]; HPCAL1 (BioGRID) [PMID 33961781]; HPCAL4 (BioGRID) [PMID 33961781]; HTR3A (IntAct/BioGRID) [PMID 28514442, 33961781]; HTT (IntAct) [PMID 17500595, 32814053]; ICAM5 (IntAct) [PMID 32814053]; IKBIP (IntAct/BioGRID) [PMID 26186194, 28514442]; KIF2A (BioGRID) [PMID 33961781]; KLF11 (IntAct) [PMID 32814053]; L1CAM (BioGRID) [PMID 33961781]; MACROH2A1 (BioGRID) [PMID 33961781]; MACROH2A2 (BioGRID) [PMID 33961781]; MAP1A (BioGRID) [PMID 33961781]; MAP2 (BioGRID) [PMID 33961781]; MAPRE2 (BioGRID) [PMID 33961781].
GPM6A interacts with MAPRE3 (BioGRID) [PMID 33961781]; MAPT (IntAct/BioGRID) [PMID 26402096, 33961781, 35063084]; MGAT5 (IntAct/BioGRID) [PMID 26186194, 28514442, 33961781]; NAPB (BioGRID) [PMID 33961781]; NAPG (BioGRID) [PMID 33961781]; NCALD (BioGRID) [PMID 33961781]; NCAM1 (BioGRID) [PMID 33961781]; NDRG4 (BioGRID) [PMID 33961781]; NR2F6 (BioGRID) [PMID 33961781]; NTM (BioGRID) [PMID 33961781]; NUFIP1 (IntAct/BioGRID) [PMID 26186194, 28514442, 33961781]; ODR4 (BioGRID) [PMID 33961781]; OGDHL (BioGRID) [PMID 33961781]; P2RY1 (IntAct/BioGRID) [PMID 28514442, 33961781]; PAM16 (IntAct/BioGRID) [PMID 21900206]; PCDH1 (BioGRID) [PMID 33961781]; PHYHIPL (BioGRID) [PMID 33961781]; PLXNA2 (BioGRID) [PMID 33961781]; PLXNA4 (BioGRID) [PMID 33961781]; PPID (BioGRID) [PMID 33961781]; PPP3R1 (BioGRID) [PMID 33961781]; PRKAR2B (BioGRID) [PMID 33961781]; PRKCA (HPRD) [PMID 12359212]; PRNP (IntAct/BioGRID) [PMID 29791485]; PXMP2 (BioGRID) [PMID 26186194].
GPM6A interacts with RAB14 (BioGRID) [PMID 33961781]; RAB3A (BioGRID) [PMID 33961781]; RAB3C (BioGRID) [PMID 33961781]; RAB6B (BioGRID) [PMID 33961781]; RABIF (BioGRID) [PMID 33961781]; RAC3 (BioGRID) [PMID 33961781]; RFT1 (BioGRID) [PMID 26186194]; RMDN3 (BioGRID) [PMID 26186194]; RNF149 (BioGRID) [PMID 33961781]; SCAMP2 (BioGRID) [PMID 26186194]; SEPTIN3 (BioGRID) [PMID 33961781]; SEPTIN5 (BioGRID) [PMID 33961781]; SLC12A5 (BioGRID) [PMID 33961781]; SLC35B2 (BioGRID) [PMID 26186194]; SLC8A2 (BioGRID) [PMID 33961781]; SNAP25 (BioGRID) [PMID 33961781]; SNAP91 (BioGRID) [PMID 33961781]; SNCA (BioGRID) [PMID 33961781]; SRCIN1 (BioGRID) [PMID 33961781]; STX1A (BioGRID) [PMID 33961781]; STX1B (BioGRID) [PMID 33961781]; STXBP1 (BioGRID) [PMID 33961781]; SYN1 (BioGRID) [PMID 33961781]; SYN2 (BioGRID) [PMID 33961781]; SYN3 (BioGRID) [PMID 33961781].
GPM6A interacts with SYNGAP1 (BioGRID) [PMID 33961781]; SYNJ1 (BioGRID) [PMID 33961781]; SYP (BioGRID) [PMID 33961781]; SYT1 (BioGRID) [PMID 33961781]; TARDBP (BioGRID) [PMID 29715546]; TGFBR2 (IntAct) [PMID 32814053]; TMED7 (BioGRID) [PMID 33961781]; TNFRSF10B (BioGRID) [PMID 33961781]; TRIM25 (BioGRID) [PMID 29117863]; TRIM3 (BioGRID) [PMID 33961781]; TRIM67 (BioGRID) [PMID 36215168]; TSPAN17 (BioGRID) [PMID 26186194, 33961781]; TSPAN3 (IntAct/BioGRID) [PMID 28514442]; UQCR10 (BioGRID) [PMID 26186194]; VKORC1L1 (BioGRID) [PMID 26186194]; VNN2 (IntAct/BioGRID) [PMID 28514442, 33961781]; VPS26B (BioGRID) [PMID 33961781]; VSNL1 (BioGRID) [PMID 33961781]; WDR47 (BioGRID) [PMID 33961781]; WLS (IntAct) [PMID 31286866]; YIPF3 (IntAct/BioGRID) [PMID 26186194, 28514442]; YKT6 (BioGRID) [PMID 33961781]; ZDHHC17 (IntAct/BioGRID) [PMID 24705354]; ZDHHC18 (IntAct/BioGRID) [PMID 26186194, 28514442].